Organism: Homo sapiens
Source: Enrichr library ChEA 2022
Set type: target genes near binding peaks of a transcription factor in ChIP experiments
Resource: https://maayanlab.cloud/chea3/

Genes (1057):
AASDH, ABCA5, ABCB10, ABCB7, ABCF2, ABCG2, ABHD11, ABHD2, ABHD8, ACADM, ACAT2, ACO2, ACSL4, ACTR1A, ACTR1B, ADAM28, ADAMTS16, ADAMTS4, ADAMTS5, ADAMTSL1, ADAR, ADD3, ADRA1A, AHSA1, AK3,
ALCAM, ALDH16A1, ALG9, ALPK3, AMIGO2, AMOT, AMOTL1, ANAPC4, ANGPT1, ANKMY2, ANKRD1, ANP32A, ANP32B, ANXA1, ANXA8, AP1G1, AP1S2, AP2A1, AP3B1, APEX2, APH1A, APLP2, APOA2, APOB, APOBEC3D,
APOBEC3G, APOM, AQP2, AQP9, ARF3, ARF4, ARHGAP1, ARHGAP11A, ARHGAP19, ARID1B, ARIH1, ARL6, ARMC6, ARMCX1, ARSD, ARSF, ARX, ASAH1, ASB1, ASCC2, ASCL2, ASXL1, ATAD2, ATF4, ATP11C,
ATP6V1A, ATP6V1G1, ATP7B, AXIN2, B2M, B3GALT4, B4GALT6, BAG5, BAMBI, BARX2, BCAR1, BCAS1, BCAT1, BCKDHA, BCL9, BCL9L, BCLAF1, BFSP1, BLCAP, BLZF1, BMP2, BMP5, BMP7, BMPR2, BNIP1,
BSCL2, BUB1B, BUB3, BZW2, C1QTNF6, CA14, CA2, CA4, CA8, CABLES1, CACNA1A, CACNA2D1, CACNG8, CALB1, CALCA, CALCRL, CALD1, CALM2, CALR, CAPZA2, CASP9, CAV1, CBX3, CBX5, CCDC12,
CCDC6, CCL2, CCNE2, CCT6B, CCT7, CD82, CD99L2, CDC14B, CDC16, CDC42EP4, CDC7, CDH1, CDH2, CDH9, CDK6, CDS2, CDX1, CDX2, CDX4, CDYL, CEBPZ, CEPT1, CER1, CERKL, CETN3,
CFC1, CFL1, CHCHD5, CHD2, CHM, CHN2, CHRNA1, CHRNE, CHST4, CITED2, CKS2, CLDN1, CLDN6, CLEC1B, CLEC7A, CLIC1, CLIC4, CLN3, CNN2, CNN3, CNOT8, CNTNAP3, COG7, COL12A1, COL21A1,
COL4A5, COL4A6, COL7A1, COL8A1, COMMD3, COMMD7, COPE, COTL1, COX6A1, CPA5, CPS1, CPT1A, CRIPTO, CRYBA2, CRYBA4, CRYBB1, CRYZ, CS, CSAD, CSMD3, CSNK1E, CSTF1, CSTF3, CTTNBP2, CXADR,
CYLD, CYP1B1, CYP24A1, CYP2R1, CYP2S1, DACH1, DCLRE1C, DCX, DDX17, DDX18, DDX20, DDX23, DDX41, DDX49, DDX5, DGAT2L6, DGKB, DHCR7, DHDDS, DHRS3, DHX38, DKK1, DLX1, DLX4, DLX5,
DMRT1, DMRT3, DMXL1, DNAJC8, DNAJC9, DNM2, DOCK5, DOK3, DPAGT1, DPM1, DPPA2, DPPA4, DPYSL2, DPYSL3, DTNA, DTX2, DUSP12, DUSP6, DVL2, DYM, E2F3, EDA2R, EEF1E1, EEF2, EGLN3,
EHBP1, EHD4, EIF2A, EIF2AK3, EIF4B, EIF4ENIF1, EIF4G2, ELL2, EME1, EMX2, EN1, ENPEP, ENPP2, ENPP3, ENSA, ENTPD1, EOMES, EPHA1, EPHA4, EPHA7, EPHB3, EPM2AIP1, EPS15L1, ERBB2, ERCC1,
ERH, ESM1, ETNK1, ETV3, ETV5, EVPL, EVX1, EXOSC5, EXOSC9, EXTL2, F11R, FAM20C, FANCA, FANCF, FANCL, FBLN1, FBXL14, FBXL17, FBXO31, FBXO40, FBXW11, FDPS, FEM1A, FEM1C, FERD3L,
FEZ1, FGF1, FGF19, FGF2, FGF8, FGFR1, FGFR2, FHIT, FKBP14, FKBP1B, FKBP7, FLI1, FMO4, FOXA2, FOXB1, FOXC1, FOXD3, FOXJ1, FOXJ2, FRAT2, FRS2, FSTL5, FUS, FXR1, FXYD5,
FZD10, FZD2, FZD7, FZD8, GABRG3, GAD1, GAD2, GALK2, GALNT3, GALNT8, GANC, GART, GAS2L1, GATA3, GATA6, GBF1, GBX2, GCM2, GCNT2, GDF3, GEMIN7, GGA1, GJA1, GLA, GLG1,
GLI3, GLUD1, GNA13, GNA14, GNAI1, GNG10, GNG12, GOLGA4, GORASP2, GPAM, GPC4, GPC6, GPR31, GPRC6A, GRAP2, GREB1, GRIPAP1, GRM4, GRPEL2, GSC, GSK3A, GSPT2, GSTT2, GTF2E1, GTF2H2,
GTF3C4, GTPBP1, GTPBP3, GYPC, HAND1, HAND2, HAS2, HBG1, HBG2, HBP1, HCFC1R1, HDAC11, HECTD2, HELLS, HESX1, HEY2, HGD, HHAT, HHEX, HLA-DQA1, HMG20A, HMGN4, HOXA1, HOXB1, HOXB13,
HOXB3, HOXB5, HOXB6, HOXB9, HOXC4, HOXD1, HOXD11, HOXD12, HOXD13, HPSE2, HRG, HSD17B12, HSPA4, HSPA5, HSPBAP1, HTR2B, ICMT, ID1, ID2, IDH3A, IER5L, IFI16, IFIH1, IGFBP2, IGFBP3,
IL1RAPL1, IL22RA2, IL2RG, ILF2, ILF3, ING1, ING4, INHA, INPP4A, INSM1, IPMK, IQSEC2, IRX2, ISL1, ISOC2, ITGB1, JARID2, JUN, JUP, KATNB1, KCNH8, KCNJ1, KCNJ4, KCNMB2, KCNN2,
KCTD15, KCTD2, KDELR3, KDR, KHDRBS1, KHSRP, KIAA1143, KIAA1217, KIF13A, KIF15, KIF9, KITLG, KLF15, KLF5, KLF6, KLF7, KLHL13, KLHL18, KLHL4, KLHL5, KNTC1, KPNA3, KRT12, KRT18, KRTAP13-3,
KRTAP13-4, KRTAP3-1, LAMA4, LBP, LBX1, LCMT2, LEF1, LEFTY1, LEFTY2, LEPROTL1, LETM2, LGI1, LHPP, LHX1, LHX2, LHX4, LHX5, LIM2, LMCD1, LMO3, LRAT, LRFN3, LRFN5, LRIG3, LRP2,
LRP3, LRRC2, LRRC28, LRRN1, LRRTM3, LSM3, LSM5, LTBR, LY96, MAB21L1, MAGEB3, MAMDC2, MAN2C1, MAP1LC3B, MAP3K11, MAP3K12, MAPK14, MAPK8, MARVELD2, MAT2B, MCC, MCTS1, MDH1, MDM2, ME3,
MED12, MED25, MEF2A, MEIS1, MICA, MICB, MKKS, MKRN1, MLH1, MLLT10, MMP10, MMP2, MMP9, MOBP, MOCS3, MORF4L1, MORF4L2, MOV10, MPDZ, MPP4, MRPL27, MRPL37, MRPL51, MRPS16, MS4A4A,
MSC, MSH2, MSH5, MTM1, MTMR1, MUC15, MUS81, MYEF2, MYF5, MYF6, MYH2, MYO3A, MYOD1, NAALAD2, NADSYN1, NANOG, NAP1L2, NBR1, NCOR1, NDUFB3, NDUFS2, NEBL, NEDD4L, NEDD9, NEGR1,
NEK7, NEK8, NEUROD1, NEUROG1, NFAT5, NFE2L3, NFIA, NFIX, NFKBIZ, NFS1, NIF3L1, NKTR, NKX2-2, NKX2-3, NME7, NMT1, NMU, NODAL, NOL6, NOLC1, NPAS2, NPAS3, NPR1, NR2E1, NR3C2,
NR4A2, NR6A1, NRL, NSUN3, NT5C2, NUDT5, NUP54, NUSAP1, NVL, OAZ2, ODF1, OIP5, OLFML2A, OLFML3, OLIG3, ONECUT1, ONECUT2, OR10K2, OR13C4, OR2B3, OR51I2, OR51M1, OR52A5, OR5A2, OR5AR1,
OSBPL1A, OSGEP, OSR1, OSR2, OTP, OTUB1, OTX1, OXA1L, P4HA1, PAH, PAPSS2, PARG, PARP8, PAX3, PAX6, PBX1, PCBP1, PCDH17, PCDH8, PCDHB1, PCDHGA1, PCNA, PCYT1B, PDCL, PDE10A,
PDF, PDHA2, PDHB, PEA15, PERP, PEX1, PEX5L, PFKFB1, PGBD4, PHF21B, PHF5A, PHF8, PHGDH, PHTF2, PHYHIP, PICALM, PIGL, PIK3R2, PIM2, PIPOX, PITX2, PITX3, PKIB, PKIG, PKLR,
PKMYT1, PLEKHA3, PLEKHA8, PLEKHF1, PLEKHG3, PNMA1, PODXL, POLL, POLR1A, POLR2J2, POLR3D, POLR3G, POU2F1, POU3F2, POU4F1, POU5F1, PPARGC1A, PPFIBP1, PPIL3, PPP1R12B, PPP1R14D, PPP1R16B, PPP1R2, PPP2R1A, PPP2R1B,
PPP2R3A, PPP2R5C, PRCP, PRDM13, PRDM14, PREPL, PRNP, PROX1, PRPF31, PRPF39, PRSS8, PSEN2, PSENEN, PSMA1, PSMB1, PSMB4, PSMB5, PSMC2, PSMD14, PSMD9, PTF1A, PTGER2, PTGS2, PTHLH, PTN,
PTPN1, PTPN2, PTPRJ, PWP1, PYGM, RAB15, RAB17, RAB25, RAB30, RAB38, RAB3D, RAB5A, RAB5B, RABL3, RAD18, RAD23A, RAD54B, RAI1, RANBP10, RANGAP1, RAP1A, RAP1GDS1, RARB, RASA1, RASGRF2,
RASIP1, RASL11B, RAX, RBBP4, RBM14, RBM22, RBM24, RBM4, RBM7, RBP1, RBPMS, REST, RFX1, RGS10, RGS20, RGS4, RGS9, RHD, RIF1, RIPK1, RNASE6, RNF121, RNF17, RNF2, RNF24,
RNF25, RNF31, ROR1, RORB, RPL17, RPL21, RPL32, RPLP1, RPP25, RPRM, RPS13, RPS18, RPS26, RPS27A, RPS3A, RRAS, RRN3, RRS1, RUNX1T1, RXRG, RYR3, S100A11, SALL1, SALL2, SALL3,
SART3, SASH1, SAT2, SATB2, SAV1, SCGB3A2, SCML1, SCNM1, SCNN1A, SDC4, SECISBP2, SEMA3A, SEMA3C, SEMA4F, SENP2, SERP1, SERPINA1, SERPINB3, SERPINH1, SESN3, SESTD1, SET, SF3B1, SF3B5, SFI1,
SFRP1, SFRP2, SH3RF2, SHBG, SHC3, SIM1, SIM2, SIN3B, SIX1, SIX3, SKIL, SLC10A2, SLC13A1, SLC13A4, SLC15A2, SLC1A1, SLC24A2, SLC24A3, SLC26A8, SLC30A1, SLC30A7, SLC36A4, SLC39A9, SLC40A1, SLC4A1AP,
SLC7A11, SLC7A5, SLC9A2, SLCO4C1, SLITRK5, SLITRK6, SMAD3, SMARCAD1, SMPDL3A, SNRPA, SNRPE, SNRPN, SNX1, SOCS3, SOCS4, SON, SORBS1, SOX2, SOX5, SP2, SPACA1, SPAG6, SPAG9, SPARC, SPATA16,
SPIC, SPIRE2, SPRED1, SPRY1, SRPX2, SS18L2, SSBP2, SSBP3, SSH2, ST3GAL2, ST6GAL2, ST8SIA4, STAT3, STC1, STEAP2, STK11IP, STK36, STRA6, STRN, STXBP2, SUFU, SULF1, SUMO1, SUPT4H1, SUSD1,
SYNPR, TAF12, TAL1, TALDO1, TARBP2, TAS2R7, TBC1D10B, TBCC, TBK1, TBL1X, TBL1XR1, TBP, TBX20, TBX5, TCEAL8, TCERG1, TCF20, TCF3, TCF7L2, TCP11, TDO2, TERF1, TESK2, TFAP2C, TFB2M,
TFPT, THAP1, THAP10, THAP8, THBS1, THBS2, THRB, TIA1, TIAL1, TIAM1, TIMM23, TIMP4, TLE2, TLE3, TLX1, TMC1, TMEM38A, TMEM43, TMSB10, TNC, TNFAIP6, TNFRSF12A, TNPO1, TNRC6A, TOP2A,
TPCN2, TPX2, TRAF7, TRIM16, TRIM22, TRIM39, TRIM5, TRIM54, TRIM6, TRIP10, TRIP4, TRPC4AP, TRPM3, TSC22D1, TSC22D2, TSKS, TSNAXIP1, TSSK6, TTC13, TTF1, TTF2, TUBG1, TWIST1, TXNDC5, TXNL4B,
TXNRD1, UBAP2, UBC, UBE2D3, UBE2S, UBP1, UBQLN4, UFM1, UNC5D, USF1, USP10, USP16, USP3, USP37, USP44, USP7, UTP14A, UTS2, UXS1, VAPB, VIM, VLDLR, VPS35, VPS52, VRK2,
VRK3, VSX1, WBP11, WDHD1, WDR20, WDR36, WDR49, WDR6, WDTC1, WEE1, WFDC6, WNT3, WT1, WWTR1, XAB2, XCL1, XK, XPC, YAF2, YAP1, ZCCHC12, ZCCHC3, ZDHHC14, ZFP36L1, ZFP42,
ZIC1, ZIC2, ZIC3, ZIC4, ZIC5, ZNF174, ZNF185, ZNF202, ZNF217, ZNF224, ZNF225, ZNF226, ZNF281, ZNF300, ZNF331, ZNF367, ZNF398, ZNF408, ZNF416, ZNF436, ZNF473, ZNF484, ZNF503, ZNF521, ZNF547,
ZNF551, ZNF566, ZNF584, ZNRF2, ZP4, ZRANB3, ZSWIM3

Gene set: NANOG 16153702 ChIP-ChIP HESCs Human
Study: PMID:16153702
